Structure: parvocellular preoptic nucleus
Species: Danio rerio
Database: Alliance of Genome Resources curated wild-type expression
Description: Diencephalic nucleus that is part of the preoptic area. From Neuroanatomy of the Zebrafish Brain.
Identifier: ZFA:0001680
Parent terms: is a diencephalic nucleus
Child terms with annotated genes: rostral parvocellular preoptic nucleus (56); caudal parvocellular preoptic nucleus (50)
Aspect: zebrafish anatomy

Genes expressed here (25):
- pcdh17 (protocadherin 17): (Adult, RNA in situ) PMID:25612302
- adcyap1b (adenylate cyclase activating polypeptide 1b): (Adult, immunohistochemistry) PMID:29535004
- ghsrb (growth hormone secretagogue receptor b): (Adult, RNA in situ) PMID:20138234
- pcdh19 (protocadherin 19): (Adult, RNA in situ) PMID:25612302
- setd5 (SET domain containing 5): (Adult, RNA in situ) PMID:36613611
- spon1b (spondin 1b): (Adult, RNA in situ) PMID:22768035
- anos1a (anosmin 1a): (Adult, RNA in situ) PMID:22472058
- trpv4 (transient receptor potential cation channel, subfamily V, member 4): (Adult, immunohistochemistry) PMID:32083965
- prok2 (prokineticin 2): (Adult, RNA in situ) PMID:20102264
- angpt1 (angiopoietin 1): (Juvenile:Days 30-44, RNA in situ) PMID:26108626
- id2a (inhibitor of DNA binding 2a): (Adult, RNA in situ) PMID:26107416
- mchr1a (melanin-concentrating hormone receptor 1a): (Adult, RNA in situ) PMID:19827161
- nms (neuromedin S): (Adult, RNA in situ) PMID:26415865
- septin8a (septin 8a): (Adult, RNA in situ) PMID:28414113
- ghsra (growth hormone secretagogue receptor a): (Adult, RNA in situ) PMID:20138234
- smim20 (small integral membrane protein 20): (Adult, RNA in situ) PMID:33385537
- cdh6 (cadherin 6): (Adult, RNA in situ) PMID:25612302
- grm5a (glutamate metabotropic receptor 5a): (Adult, RNA in situ) PMID:23047810
- gnrh3 (gonadotropin-releasing hormone 3): (Adult, immunohistochemistry) PMID:26157069
- pgr (progesterone receptor): (Adult, immunohistochemistry) PMID:22140581
- septin8b (septin 8b): (Adult, RNA in situ) PMID:28414113
- ucp1 (uncoupling protein 1): (Adult, RNA in situ) PMID:21464954
- ntrk2b (neurotrophic tyrosine kinase, receptor, type 2b): (Adult, RNA in situ) PMID:30765816
- tac1 (tachykinin precursor 1): (Adult, RNA in situ) PMID:22430310
- avp (arginine vasopressin): (Adult, RNA in situ) PMID:30816294

Further genes annotated to more specific terms (71):
- adcyap1a (adenylate cyclase activating polypeptide 1a)
- anos1b (anosmin 1b)
- ar (androgen receptor)
- auts2a (activator of transcription and developmental regulator AUTS2 a)
- auts2b (activator of transcription and developmental regulator AUTS2 b)
- bpifcl (BPI fold containing family C, like)
- cadm1a (cell adhesion molecule 1a)
- cadm1b (cell adhesion molecule 1b)
- cadm2a (cell adhesion molecule 2a)
- cadm2b (cell adhesion molecule 2b)
- cadm3 (cell adhesion molecule 3)
- cadm4 (cell adhesion molecule 4)
- calb2b (calbindin 2b)
- cdnf (cerebral dopamine neurotrophic factor)
- crhb (corticotropin releasing hormone b)
- crhbp (corticotropin releasing hormone binding protein)
- cyp19a1b (cytochrome P450 family 19 subfamily A member 1b)
- ddc (dopa decarboxylase)
- dlx1a (distal-less homeobox 1a)
- dlx2a (distal-less homeobox 2a)
- dlx5a (distal-less homeobox 5a)
- dlx6a (distal-less homeobox 6a)
- dre-let-7h (microRNA let7h)
- dre-mir-221 (microRNA 221)
- dre-mir-222 (microRNA 222)
- esr1 (estrogen receptor 1)
- esr2a (estrogen receptor 2a)
- esr2b (estrogen receptor 2b)
- fbrsl1 (fibrosin like 1)
- fgf3 (fibroblast growth factor 3)
- fosab (Fos proto-oncogene, AP-1 transcription factor subunit b)
- gad1b (glutamate decarboxylase 1b)
- gad2 (glutamate decarboxylase 2)
- gdnfa (glial cell derived neurotrophic factor a)
- ghrh (growth hormone releasing hormone)
- hcrt (hypocretin neuropeptide precursor)
- hcrtr2 (hypocretin receptor 2)
- hrh3 (histamine receptor H3)
- htr1aa (5-hydroxytryptamine receptor 1A a)
- htr1ab (5-hydroxytryptamine receptor 1A b)
- htr1d (5-hydroxytryptamine receptor 1D)
- id1 (inhibitor of DNA binding 1, HLH protein)
- id3 (inhibitor of DNA binding 3)
- id4 (inhibitor of DNA binding 4)
- kcnk10a (potassium two pore domain channel subfamily K member 10a)
- kiss1ra (KISS1 receptor a)
- kiss1rb (KISS1 receptor b)
- kiss2 (kisspeptin 2)
- mc4r (melanocortin 4 receptor)
- mir219.1
- mir34b (microRNA 34b)
- mir92b (microRNA 92b)
- mrap2a (melanocortin 2 receptor accessory protein 2a)
- mtnr1ba (melatonin receptor type 1Ba)
- otpa (orthopedia homeobox a)
- oxt (oxytocin)
- prl2 (prolactin 2)
- prr12a (proline rich 12a)
- prr12b (proline rich 12b)
- septin3 (septin 3)
- septin5a (septin 5a)
- septin5b (septin 5b)
- slc6a3 (solute carrier family 6 member 3)
- spred2b (sprouty related EVH1 domain containing 2b)
- tac3a (tachykinin precursor 3a)
- th (tyrosine hydroxylase)
- th2 (tyrosine hydroxylase 2)
- trh (thyrotropin-releasing hormone)
- ucn1 (urocortin 1)
- zbtb18 (zinc finger and BTB domain containing 18)
- znf536 (zinc finger protein 536)
